immunodeficiency with hyper-IgM type 2
Xenopus laevis, Alliance of Genome Resources disease annotations

A hyper IgM syndrome that is characterized by normal or elevated serum IgM levels with absence of IgG, IgA, and IgE, resulting in a profound susceptibility to bacterial infections that has material basis in homozygous or compound heterozygous mutation in the AICDA gene on chromosome 12p13.

Identifier: DOID:0060758
Synonyms: activation-induced cytidine deaminase deficiency; AID deficiency; HIGM2; HIGM2 syndrome; hyper IgM immunodeficiency syndrome type 2; hyper IgM syndrome 2
Parent terms: is a autosomal recessive disease; is a hyper IgM syndrome; is a Hypergammaglobulinemia
Evidence codes: IEA electronic annotation

Associated genes (2):
- aicda.L (activation-induced cytidine deaminase L homeolog): implicated via orthology, IEA based on AICDA (Hsa)
- aicda.S (activation-induced cytidine deaminase S homeolog): implicated via orthology, IEA based on AICDA (Hsa)
